GO term: postsynaptic Golgi apparatus
Species: Canis lupus familiaris
Database: Gene Ontology annotations
Description: The network of the Golgi apparatus structures located within the postsynapse.
Identifier: GO:0150051
Parent terms: is a Golgi apparatus; part of postsynapse
Aspect: cellular component
Evidence codes: IEA electronic annotation

Genes annotated directly (1):
- ZDHHC17 (zinc finger DHHC-type palmitoyltransferase 17): is active in, IEA
